microRNA set: AFMID
Species: Homo sapiens
Database: miEAA, NPInter mature

microRNAs (7):
- hsa-miR-10a-3p
- hsa-miR-10b-3p
- hsa-miR-1207-3p
- hsa-miR-339-3p
- hsa-miR-374a-3p
- hsa-miR-582-3p
- hsa-miR-940
